Cell type: Epithelial cell, Undefined, Undefined
Species: Homo sapiens
Database: CellMarker 2.0
Cell Ontology: CL:0000066
Papers: The changing role of natural killer cells in cancer metastasis. The Journal of clinical investigation 2022 (PMID 35289318)
Tissue: Undefined
Condition: Undefined

Marker genes (1):
- KRT14 (keratin 14): reported as K14; experiment (PMID 35289318)
